Organism: Homo sapiens
Source: miEAA, GO Annotations indirect mature

microRNAs (292):
hsa-miR-660-3p, hsa-miR-4506, hsa-miR-324-3p, hsa-miR-103a-3p, hsa-miR-648, hsa-miR-6873-5p, hsa-miR-193b-3p, hsa-miR-4311, hsa-miR-497-5p, hsa-miR-4638-5p, hsa-miR-3925-3p, hsa-miR-938, hsa-let-7f-5p, hsa-miR-5589-3p, hsa-let-7a-5p, hsa-miR-6884-3p, hsa-miR-382-3p, hsa-miR-5582-3p, hsa-miR-5590-3p, hsa-miR-6887-5p, hsa-miR-548c-3p, hsa-miR-24-3p, hsa-miR-424-5p, hsa-miR-3148, hsa-miR-197-3p,
hsa-miR-196b-5p, hsa-miR-944, hsa-miR-4272, hsa-miR-4313, hsa-miR-6873-3p, hsa-miR-6809-3p, hsa-miR-30e-5p, hsa-miR-4659a-3p, hsa-miR-421, hsa-miR-3161, hsa-miR-4668-5p, hsa-miR-3163, hsa-miR-335-3p, hsa-miR-4781-5p, hsa-miR-4760-3p, hsa-miR-92b-3p, hsa-miR-5589-5p, hsa-miR-3137, hsa-miR-450b-5p, hsa-miR-651-3p, hsa-miR-3667-3p, hsa-miR-20b-5p, hsa-miR-3123, hsa-miR-3125, hsa-miR-1305,
hsa-miR-498-5p, hsa-let-7c-5p, hsa-miR-4423-5p, hsa-miR-17-5p, hsa-miR-455-3p, hsa-miR-6769a-3p, hsa-miR-6811-5p, hsa-let-7c-3p, hsa-miR-4659b-5p, hsa-miR-382-5p, hsa-miR-4761-5p, hsa-miR-4538, hsa-miR-20a-5p, hsa-miR-5590-5p, hsa-miR-1915-5p, hsa-miR-518e-5p, hsa-miR-1324, hsa-miR-3613-3p, hsa-miR-4676-5p, hsa-miR-6832-5p, hsa-miR-196a-5p, hsa-miR-4524b-3p, hsa-miR-122b-3p, hsa-miR-671-3p, hsa-miR-6818-5p,
hsa-miR-1276, hsa-miR-575, hsa-miR-583, hsa-miR-16-5p, hsa-miR-548ba, hsa-miR-4324, hsa-miR-6829-3p, hsa-miR-6741-3p, hsa-miR-874-3p, hsa-miR-6838-5p, hsa-miR-671-5p, hsa-miR-132-3p, hsa-miR-4682, hsa-miR-664a-3p, hsa-miR-6841-3p, hsa-miR-431-5p, hsa-miR-548f-3p, hsa-miR-6734-3p, hsa-miR-4428, hsa-miR-7159-3p, hsa-miR-4659b-3p, hsa-miR-3680-3p, hsa-miR-124-3p, hsa-miR-586, hsa-miR-93-5p,
hsa-miR-142-5p, hsa-miR-210-5p, hsa-miR-1250-3p, hsa-miR-484, hsa-miR-155-5p, hsa-miR-4789-3p, hsa-miR-670-3p, hsa-miR-31-5p, hsa-miR-518d-5p, hsa-miR-6791-3p, hsa-miR-6882-5p, hsa-miR-505-3p, hsa-miR-181a-3p, hsa-miR-4453, hsa-miR-4786-3p, hsa-miR-495-5p, hsa-miR-129-5p, hsa-miR-3916, hsa-miR-30c-5p, hsa-miR-4729, hsa-miR-5089-5p, hsa-miR-7-5p, hsa-miR-4282, hsa-miR-150-3p, hsa-miR-3157-3p,
hsa-miR-519a-5p, hsa-miR-4662a-3p, hsa-miR-6845-3p, hsa-miR-1-3p, hsa-miR-152-3p, hsa-miR-6752-3p, hsa-miR-7110-3p, hsa-miR-548aw, hsa-miR-924, hsa-miR-4694-5p, hsa-miR-548e-3p, hsa-miR-340-5p, hsa-miR-5685, hsa-miR-1226-3p, hsa-miR-595, hsa-miR-522-5p, hsa-miR-138-2-3p, hsa-miR-6890-3p, hsa-miR-4762-5p, hsa-miR-520c-5p, hsa-miR-548a-3p, hsa-miR-519c-5p, hsa-miR-548ai, hsa-miR-4696, hsa-miR-523-5p,
hsa-miR-4279, hsa-miR-449b-3p, hsa-miR-8485, hsa-miR-619-5p, hsa-miR-502-5p, hsa-miR-4740-3p, hsa-miR-1272, hsa-miR-210-3p, hsa-miR-4731-5p, hsa-miR-223-5p, hsa-miR-30b-5p, hsa-miR-3672, hsa-miR-744-3p, hsa-miR-519b-5p, hsa-miR-4776-3p, hsa-miR-1304-3p, hsa-miR-26b-5p, hsa-miR-3156-5p, hsa-miR-548g-5p, hsa-miR-8057, hsa-miR-4733-3p, hsa-miR-367-5p, hsa-miR-195-5p, hsa-miR-6506-5p, hsa-miR-7978,
hsa-miR-15a-5p, hsa-miR-548ar-3p, hsa-miR-4284, hsa-miR-511-3p, hsa-miR-4294, hsa-miR-5001-3p, hsa-miR-6867-5p, hsa-miR-579-3p, hsa-miR-329-3p, hsa-miR-627-3p, hsa-miR-4482-3p, hsa-miR-1913, hsa-miR-186-5p, hsa-miR-4468, hsa-miR-5696, hsa-miR-32-5p, hsa-miR-221-3p, hsa-miR-4768-5p, hsa-miR-622, hsa-miR-4753-3p, hsa-miR-25-3p, hsa-miR-544b, hsa-miR-568, hsa-miR-548aj-5p, hsa-miR-548p,
hsa-miR-4639-5p, hsa-miR-548ag, hsa-miR-5680, hsa-miR-548x-5p, hsa-miR-6778-3p, hsa-miR-296-3p, hsa-miR-3671, hsa-miR-3133, hsa-miR-21-3p, hsa-miR-574-5p, hsa-miR-7156-3p, hsa-miR-30a-5p, hsa-miR-5186, hsa-miR-507, hsa-miR-6856-3p, hsa-miR-4777-5p, hsa-miR-6795-5p, hsa-miR-526a-5p, hsa-miR-877-5p, hsa-miR-6801-3p, hsa-miR-6501-5p, hsa-miR-519d-3p, hsa-miR-6082, hsa-let-7b-5p, hsa-miR-6833-3p,
hsa-miR-216b-3p, hsa-miR-1257, hsa-miR-4690-3p, hsa-miR-1267, hsa-miR-1225-3p, hsa-miR-100-5p, hsa-miR-570-5p, hsa-miR-625-5p, hsa-miR-557, hsa-miR-6805-3p, hsa-miR-107, hsa-miR-6511b-5p, hsa-miR-1200, hsa-miR-664b-3p, hsa-miR-1307-3p, hsa-miR-3185, hsa-miR-3941, hsa-miR-122-3p, hsa-miR-1233-3p, hsa-miR-607, hsa-miR-555, hsa-miR-4691-3p, hsa-miR-19a-3p, hsa-miR-6836-3p, hsa-miR-8055,
hsa-miR-4495, hsa-miR-6810-3p, hsa-miR-2278, hsa-miR-106b-5p, hsa-miR-92a-3p, hsa-miR-15b-5p, hsa-miR-19b-3p, hsa-miR-3194-3p, hsa-miR-4659a-5p, hsa-miR-766-3p, hsa-miR-3171, hsa-miR-7161-3p, hsa-miR-512-3p, hsa-miR-4783-3p, hsa-miR-20b-3p, hsa-miR-4698, hsa-miR-6886-3p, hsa-miR-518f-5p, hsa-miR-5691, hsa-miR-4732-5p, hsa-miR-4709-5p, hsa-miR-6817-3p, hsa-miR-624-3p, hsa-miR-520g-5p, hsa-miR-130b-5p,
hsa-miR-6859-5p, hsa-miR-7159-5p, hsa-miR-548az-3p, hsa-miR-1468-3p, hsa-miR-548f-5p, hsa-miR-6501-3p, hsa-miR-212-3p, hsa-miR-539-5p, hsa-miR-545-3p, hsa-miR-30d-5p, hsa-miR-6864-3p, hsa-miR-3663-3p, hsa-miR-513b-3p, hsa-miR-4772-3p, hsa-miR-142-3p, hsa-miR-362-3p, hsa-miR-493-3p

microRNA set: autophagosome membrane docking (GO:0016240)
